Disease: Angioedema
Species: Homo sapiens
Database: DisGeNET, all sources
UMLS: C0002994
Class: Pathologic Function

Score 0.3 or more (6):
XPNPEP2, ALB, HLA-DPB1, HLA-DQB1, HLA-DRB1, PLAT

Score 0.1 to 0.3 (11):
SERPING1, COL4A1, CPN1, DNASE1L3, F12, GRK6, PLG, SPINK5, ABI3BP, SYTL2, IFT43

Score below 0.1, mostly text-mined (1):
- DPP4 (dipeptidyl peptidase 4)
